Organism: Drosophila melanogaster
Source: FlyBase phenotype annotations (phenotypic class, or the anatomical structure affected)

Genes whose perturbation gives this phenotype (1):
- pan (pangolin): pan<IA5> PMID:10659782

Further genes annotated to more specific terms (22):
- ems (empty spiracles)
- sls (sallimus)
- ato (atonal)
- Pex1 (Peroxin 1)
- Dr (Drop)
- btd (buttonhead)
- amos (absent MD neurons and olfactory sensilla)
- mam (mastermind)
- vnd (ventral nervous system defective)
- exu (exuperantia)
- trk (trunk)
- lab (labial)
- stau (staufen)
- tor (torso)
- croc (crocodile)
- mTor (mechanistic Target of rapamycin)
- oc (ocelliless)
- esc (extra sexcombs)
- N (Notch)
- nej (nejire)
- cnc (cap-n-collar)
- D (Dichaete)

Phenotype: embryonic procephalic segment
Any procephalic segment of the embryo.
Identifier: FBbt:00000158
Parent terms: is a procephalic segment; is a embryonic head segment
Child terms with annotated genes: embryonic labral segment (9); embryonic antennal segment (14); embryonic intercalary segment (8)
